microRNA: hsa-miR-23b-3p (part 3 of 3)
Species: Homo sapiens
Database: DIANA-TarBase v9

Targets supported by HITS-CLIP, RNA-Seq, continued:
- ZMYND11 (zinc finger MYND-type containing 11)

Targets supported by HITS-CLIP, RNA-Seq, qCLASH (4):
ACTR2, CTNNAL1, PGAM1, SF3A3

Targets supported by HITS-CLIP, Western Blot (1):
HAS2

Targets supported by HITS-CLIP, qCLASH (65):
TCEA1, CPD, NDUFV1, ZNF99, ATP5MC3, RGPD6, PIP5K1A, ZNF236, KCNK3, CDIN1, DHX8, DNAJC30, DHRS11, ZNF286A, PTPRM, SFXN5, RPL5, EMSY, NPC2, IDS, UBA6, SMU1, H4C15, XYLT1, PTAR1,
RPL13A, MTMR1, PPP1R12C, HMGA2, MRPL42, CHIC1, CDC50A, ZNF543, BRWD3, CAMTA1, ZNF431, ZNF138, ZNF738, TMEM178B, COPB1, HGSNAT, LAMA3, ZNF737, MTG1, HERC6, ZNF626, TMEM131, ZBTB37, GPSM1, WDR59,
PRPF38A, BOD1L1, ACBD3, AAK1, USP31, ZNF493, ENSG00000196826, CFL2, ZNF441, SLC15A2, FOXK1, CTC1, TXNDC15, DKK3, VPS35

Targets supported by Luciferase Reporter Assay, Western Blot (1):
TAB2

Targets supported by Microarrays (102):
- ABCC2 (ATP binding cassette subfamily C member 2)
- AKAP5 (A-kinase anchoring protein 5)
- ALDH5A1 (aldehyde dehydrogenase 5 family member A1)
- ARMC8 (armadillo repeat containing 8)
- B3GALT4 (beta-1,3-galactosyltransferase 4)
- BARHL1 (BarH like homeobox 1)
- BCL10 (BCL10 immune signaling adaptor)
- C17orf78 (chromosome 17 open reading frame 78)
- CABLES2 (Cdk5 and Abl enzyme substrate 2)
- CBLN1 (cerebellin 1 precursor)
- CBY3 (chibby family member 3)
- CCR9 (C-C motif chemokine receptor 9)
- CEBPE (CCAAT enhancer binding protein epsilon)
- CER1 (cerberus 1, DAN family BMP antagonist)
- CHRNA9 (cholinergic receptor nicotinic alpha 9 subunit)
- CLC (Charcot-Leyden crystal galectin)
- CPVL (carboxypeptidase vitellogenic like)
- CRHBP (corticotropin releasing hormone binding protein)
- CRYBG1 (crystallin beta-gamma domain containing 1)
- DACT1 (dishevelled binding antagonist of beta catenin 1)
- DCT (dopachrome tautomerase)
- DEPDC4 (DEP domain containing 4)
- DHRS3 (dehydrogenase/reductase 3)
- DSPP (dentin sialophosphoprotein)
- DUSP3 (dual specificity phosphatase 3)
- EDARADD (EDAR associated via death domain)
- ERAP2 (endoplasmic reticulum aminopeptidase 2)
- FAM170A (family with sequence similarity 170 member A)
- FBXO9 (F-box protein 9)
- FOXC1 (forkhead box C1)
- FOXI1 (forkhead box I1)
- FOXL2 (forkhead box L2)
- FZD7 (frizzled class receptor 7)
- GIP (gastric inhibitory polypeptide)
- GJA8 (gap junction protein alpha 8)
- GPR137C (G protein-coupled receptor 137C)
- GZMH (granzyme H)
- H2AP (H2A.P histone)
- HABP2 (hyaluronan binding protein 2)
- HAVCR1 (hepatitis A virus cellular receptor 1)
- HMX2 (H6 family homeobox 2)
- HOXA6 (homeobox A6)
- HOXD13 (homeobox D13)
- HTN1 (histatin 1)
- IL17B (interleukin 17B)
- IL17D (interleukin 17D)
- KCNJ14 (potassium inwardly rectifying channel subfamily J member 14)
- KCNJ4 (potassium inwardly rectifying channel subfamily J member 4)
- KLHL4 (kelch like family member 4)
- KLK13 (kallikrein related peptidase 13)
- KLLN (killin, p53 regulated DNA replication inhibitor)
- KRT32 (keratin 32)
- KRT76 (keratin 76)
- LARS2 (leucyl-tRNA synthetase 2, mitochondrial)
- LCE2B (late cornified envelope 2B)
- LHFPL3 (LHFPL tetraspan subfamily member 3)
- LINC01119 (long independently transcribed non-coding RNA 1119)
- LRRC71 (leucine rich repeat containing 71)
- LRRN4 (leucine rich repeat neuronal 4)
- LY6G6C (lymphocyte antigen 6 family member G6C)
- MORN5 (MORN repeat containing 5)
- MRGPRX3 (MAS related GPR family member X3)
- MT1F (metallothionein 1F)
- MT1H (metallothionein 1H)
- MT1HL1 (metallothionein 1H like 1)
- MT1X (metallothionein 1X)
- NOMO2 (NODAL modulator 2)
- OLFML2B (olfactomedin like 2B)
- OR2C1 (olfactory receptor family 2 subfamily C member 1)
- PARL (presenilin associated rhomboid like)
- PDE6A (phosphodiesterase 6A)
- PHKG1 (phosphorylase kinase catalytic subunit gamma 1)
- PLCD4 (phospholipase C delta 4)
- PRM3 (protamine 3)
- PROKR2 (prokineticin receptor 2)
- PRRG4 (proline rich and Gla domain 4)
- RCN1 (reticulocalbin 1)
- SELP (selectin P)
- SIGLEC15 (sialic acid binding Ig like lectin 15)
- SLAMF6 (SLAM family member 6)
- SLC17A2 (solute carrier family 17 member 2)
- SLC26A8 (solute carrier family 26 member 8)
- SLC47A2 (solute carrier family 47 member 2)
- SMAD7 (SMAD family member 7)
- SPMIP10 (sperm microtubule inner protein 10)
- SPOCK1 (SPARC (osteonectin), cwcv and kazal like domains proteoglycan 1)
- TEKTL1 (tektin like 1)
- TGM6 (transglutaminase 6)
- TIGD2 (tigger transposable element derived 2)
- TLR3 (toll like receptor 3)
- TPRG1 (tumor protein p63 regulated 1)
- TUBB4A (tubulin beta 4A class IVa)
- VIT (vitrin)
- XKR7 (XK related 7)
- ZNF112 (zinc finger protein 112)
- ZNF273 (zinc finger protein 273)
- ZNF404 (zinc finger protein 404)
- ZNF420 (zinc finger protein 420)
- ZNF765 (zinc finger protein 765)
- ZNF813 (zinc finger protein 813)
- ZNF846 (zinc finger protein 846)
- ZP4 (zona pellucida glycoprotein 4)

Targets supported by Microarrays, PAR-CLIP (17):
HS6ST2, ZNF195, KRT12, ZNF675, ZNF350, JCAD, NTAQ1, ZNF503, NUMB, HOXB5, ZNF678, ZNF197, ZNF850, ZNF91, BTN3A2, CHST3, CKAP4

Targets supported by Microarrays, RNA-Seq (2):
FTH1, IFIT3

Targets supported by Microarrays, qCLASH (1):
EIF2AK4

Targets supported by PAR-CLIP (1348):
VPS72, CYP1B1, SMARCA4, SLC10A7, NIPAL1, BAG2, ZNF451, TRMT5, DNAH11, USP53, EMC7, SRPX, PRNP, PDE6C, BCKDK, SOBP, UBE2W, TCTN3, TENT4B, RDX, TCF3, TMEM97, GATAD2A, HNRNPH1, KIRREL1,
COLGALT1, DAPP1, UBL4A, IER3, NHSL2, H6PD, GSE1, STC2, ATXN2L, DAXX, CXXC4, MAT2A, PPP5C, GNG5, H2BC5, DCUN1D2, GJB6, RDH14, CREB1, SEC14L1, PSMB6, FAM234B, TMEM207, CHD8, MDC1,
ZNF155, GSK3A, MRI1, BCS1L, PITPNM3, CBR4, PPIL4, GSDMD, URGCP-MRPS24, SH3BP2, TRAIP, CCDC47, ACADVL, ATP5MJ, MCCC2, POR, GSK3B, TRUB1, NFIB, CEP152, DDX3Y, LARP1, EEIG1, EPN2, ZC3HAV1,
ERF, PPP1R15A, PES1, FNDC3B, EHMT1, TMEM198, HM13, E2F1, RNF128, GIT2, LTBP4, UBQLN1, GATM, FKBP1C, ZNF558, GNL3L, EDF1, CTSD, TTLL5, UGT8, S100A14, RIOX2, CSNK1G1, CYP51A1, ERG28,
MESD, PARP10, SYNGAP1, HOXB4, RBM18, ZDHHC20, TMED3, RNF138, ZC3H18, STAMBPL1, EIF2AK2, RGL2, PHC1, PHF13, CDR2, ENSG00000282988, SYBU, PDCD7, PDAP1, DEF8, ENSG00000284292, EIF3A, CEPT1, PFAS, MBD5,
CD69, RCE1, DAGLA, PCGF3, CDR2L, GLUD1, RBM26, MATCAP1, TLR10, RPL7L1, PLCL1, CEP85, KATNBL1, ASL, ANAPC13, TBL1XR1, CRTC2, RAB3A, RNGTT, PPP1R11, RRP9, BRD2, FBXO41, COX6A1, CCDC14,
ASAH2B, VRK3, EXTL3, ANP32D, SYNE3, OS9, TACC3, ZNF200, DENR, ARHGEF2, IMPA1, DLGAP1, LRRK2, USP10, PRKCZ, MMS22L, PRPF31, GFOD2, TMCC1, THBS4, BCL9L, PSAT1, MEX3D, IL21R, WRNIP1,
SPRED2, KRABD5, SDC4, CRCP, ZNF789, COMMD4, MTCL1, RTN4, LRP5, URB1, VIPAS39, PLA2G2C, AC011005.1, GET1, NAPRT, SS18L1, AHDC1, WDR18, NDEL1, TMEM107, TNIP2, GTF3C5, FAM120B, HMGN4, PLPP2,
RERE, MAFB, PPP1R9B, PXN, NSMF, PRKAB1, SLC11A2, MT-CYB, CCDC85C, ILRUN, POM121, ZFPL1, COL11A2, SLC35E1, PBX1, FBXO3, FLT4, GMPPB, ANAPC11, PTPN23, RBPJ, TOR1AIP2, NRDE2, SPRY4, RARA,
CT45A7, GNPTG, NSF, HSPA5, FBXL3, TXK, PPP6C, EVPL, MIGA2, SLC7A5, TMEM68, FUBP3, TCERG1, MAL2, FEZ2, FDPS, CACNA2D2, ADCK2, RPS9, FAF2, RIMOC1, SNW1, CTIF, MRPL44, ELP4,
CARHSP1, BCL6B, SSRP1, CREB3L2, OTULIN, CMKLR1, SDR39U1, SOX12, GCLM, CD68, SIX4, SERF1A, S1PR1, SAFB, ZNF526, ATP6V1C1, NUP58, CSRP1, CDC42EP1, EXOSC8, CD274, BSDC1, C14orf132, SF3B5, RECQL4,
COG8, ULBP3, ASAP1, EPCAM, MTMR6, MRPS18B, PPARD, ADCY7, CAPN2, TAF10, CSRNP1, RBBP4, HELB, ARF1, ITPR3, EIF3D, RUNDC1, UBE2Z, GRAMD1A, PRMT2IP, DOC2A, MEIS3, PLXNB2, BACE2, MED12,
RPL28, MRPS7, DTNBP1, TNFRSF10B, ADRM1, RBM14, ATXN10, ENTR1, PIK3C2G, GOPC, ZPR1, CDCP1, SYPL1, CT45A1, TSTD2, DNAJA4, OR5AR1, FLNC, BAHCC1, CRISPLD1, ZFP62, GDI2, TERF2IP, OTUD3, SNX18,
PALM2, POLR1C, PSMB10, ZEB1, VPS37C, ATXN1L, ANKRD40, VGF, TXNDC5, ZDHHC7, KRT81, THSD4, ARK2N, SYNPO, VPS26B, PXDN, RNFT2, STAT2, SDC3, KARS1, MAF, CPT1A, GINS2, PER1, ZNF394,
ZNF786, KCTD15, TONSL, HELZ2, STAT3, LDLRAP1, ICE1, ZNF335, APOBEC3G, INTS1, DDX51, PIWIL1, MRPL24, IGFBP4, ZFP36L1, C17orf47, USP32, SLC4A3, HYOU1, GTPBP3, SEZ6L2, LIN54, UBALD2, LRP11, DOC2B,
LOC112694756, ZFYVE26, ZNF90, HAX1, RNPEPL1, CBX4, GNPDA2, DEK, UMAD1, ZNF646, TOMM7, PPAN-P2RY11, LIN28B, LRRC8A, AKAP4, PHF23, LDLRAD3, SEMA3A, DLL3, ABI1, CCDC174, SUPT6H, KLHL15, CD164, REST,
NOL6, PRKCSH, TSPYL2, MAN2C1, REEP3, FBXL18, ZSCAN22, ASH2L, VEGFC, RTCA, PCK2, UBAC1, BRD3, TAP1, NETO1, PBX3, ANKH, TRIM26, TRIM6, EP300, RPS15, LCP1, CHP1, ZFP91, SLC35E2B,
ZNF564, KIN, LAS1L, NAB2, EPC2, MRTO4, S1PR3, BNIP3, ZNF316, AKAP12, CAPZB, COQ8A, RBFOX2, NEK9, HCFC1, ADAM15, TNFSF12-TNFSF13, ZBTB7B, UBE2Q1, NLE1, LZTS2, NLRX1, KDF1, KIAA0930, EIF3L,
FGD6, COX7C, SEL1L, ZNF618, RNF34, DPH2, DHX38, KLHL14, GMIP, SETD1A, HPS1, KMT2B, DEDD, MRPS25, YIPF6, LYN, COPG1, DOK4, LY9, TIMM50, ZNF559, APOL6, RHOA, ETFA, TRIM56,
PLEKHO1, HOXB13, PLEKHM2, DTL, GYS1, TIMM21, PAFAH1B2, PLIN4, TAF3, ADI1, WSB2, DNHD1, CENPB, MEX3B, ARL2, GET3, CLNS1A, LY6E, URB2, GCC1, SPAG8, PRC1, EDC3, ZNF586, ABCF1,
NLRP2, TAF6, CLSTN1, KIF1C, NUMA1, RUNX2, RASSF8, EXOSC7, TMC7, SLC7A6OS, SLC25A25, IGFBP3, CDK4, BACC1, ADAT3, FURIN, FBXL4, ILDR2, PTPMT1, CDK12, MRPL15, ASXL2, NCBP2, RNF215, CDK16,
PRPF18, UFC1, ZDHHC8, CEBPZ, TNFAIP8, MAPKAPK3, VHLL, FNBP1, RUNX1, DSE, C3orf52, CARD8, ZNF124, GRIK4, METTL13, FAM53C, RBMS2, SLC24A3, AP2A1, ZNF397, ERRFI1, PPP2R5B, SIRT7, SDHD, PAK4,
SCARB1, SKIC2, ACHE, PSKH1, SPATA2, CNOT12, CREBZF, LSM6, LDHB, ENSG00000262660, CAMTA2, LTAP1, ZBTB38, GRIN2D, ZNF550, ITPRIPL1, LHFPL2, ZCCHC14, LSM2, TMEM127, PPAN, POLR2A, NTRK1, ZC3H11B, POLR1F,
TNFRSF10D, MTRFR, PRR13, SFMBT2, WASHC5, THUMPD1, CCNI2, TMEM209, MED15, CTTN, WEE1, MUL1, ZMAT3, PKMYT1, YAP1, RAB11FIP4, PRRC1, MFAP1, PNPLA2, AGO1, ATP11A, RPL37A, MTF1, KLF2, PPIE,
GPR161, ATG5, MALSU1, RASSF9, ARPC4, RUSC2, SETD7, CPAMD8, CLEC2B, PDCD11, DSC3, ZNF419, STARD9, LHX2, STON1-GTF2A1L, ANP32B, RAP1B, DNAJC9, ZFTRAF1, CLDN7, SERTAD2, RBM8A, MYH14, ZNF518A, EIF2AK3,
CTPS1, SLC39A1, SORBS3, RNF6, NKIRAS2, LPCAT1, POLR1D, UNKL, IDH3A, DOCK7, VPS18, HSPA8, MRPS16, BRPF3, NUCLEOLIN, GTF2B, MKNK2, TRIM25, RPS7, MICALL1, MAP1LC3B, CEBPB, PLEKHF2, STAG2, ANKRD30B,
OTUB1, ADGRL1, NHSL1, TPO, DPP9, PWP2, CUTC, TMEM63B, FBXL19, SOD2, KRTAP2-3, SLC25A17, ZNF704, ACTMAP, UVRAG, PPT1, SLC41A1, TPRA1, CCDC92, AGPAT1, CTBS, PLEC, NUP98, POLR3G, EML3,
TIMM17B, MTHFD2, DAB2, KRABD2, TSC22D4, STAU1, KDM2A, POLDIP2, ZNF692, RPL3, SPPL3, SPRING1, SFXN3, ALG11, SKA2, ZNF701, EIF2AK1, BTRC, PGD, PINK1, CNTNAP1, COX5A, CENPH, PLCB1, SLC37A3,
HCFC2, DMAC2, GALNT5, PHF21A, NSDHL, PPP4C, NF2, SLC25A44, ARL5A, BAIAP2L1, MBD4, KAT8, CALR, DNAJB2, DYNC1I2, CCDC9, RPL10A, ZNF362, TACR3, ATF4, HTRA2, BBC3, SART3, PNP, NDUFAB1,
COQ2, HUS1, TICRR, GRK3, SUSD2, GULP1, RAG1, TROAP, KHDC4, ZEB2, ACP5, MRRF, LRFN4, CCNE2, HSDL1, NECTIN1, MRPL49, CYTH1, IFFO2, SHISAL1, TRIM32, TMEM181, DPP7, ZNF761, FOXK2,
RER1, SIM2, NCSTN, ANXA7, TMED1, PID1, JMJD1C, CHMP3, GNA13, UBAP1, MCF2, STT3A, ZBTB18, GNG7, LTBP3, LSR, ABL1, NPLOC4, SUGP1, H3-3B, KCTD13, SC5D, ATF7, ZNF561, ENTPD6,
TNPO2, DOCK5, ATG4D, SNX1, SREK1, MECP2, AURKB, KATNA1, SMUG1, ST3GAL3, RPL11, POMT1, ULK1, USP51, CD63, NOLC1, DDX31, ZC3H4, DUSP11, LUC7L2, TMEM258, SEC22C, PDCL, MLEC, AFF1,
ZNF800, ACP2, PLOD3, ZNF525, AP3S2, ARIH2, C12orf76, RNF2, B4GALNT1, ZHX3, EPS15L1, UBQLN4, PPM1B, FIP1L1, TMEM132A, IRF6, ARHGEF11, ILKAP, NOM1, CIAO2A, SLC35F6, SLC52A1, NEU3, MYH10, FERMT1,
SHTN1, PLK1, CMYA5, XAB2, MAST2, TM9SF4, SLC6A3, RASSF3, FBXL20, SLFN5, APOOL, CERS2, DIRAS3, KDSR, CASP8AP2, CEP164, PTGS2, DISP1, ACTR3, CHMP1B, CINP, PITX1, TOGARAM1, MYO19, POLR2I,
TAF4, FKBP15, RABEP1, MFSD1, RPLP1, ZNF473, ATRIP, H4C4, TASOR, GBP4, BAHD1, VARS2, ALS2, ENSG00000258311, CRB3, TMEM259, DENND3, PVR, RPLP2, B4GALT1, RMDN3, BCAS3, MACIR, ITGA3, BBX,
MOB3A, MCM2, NUP210, CKAP2L, TPM2, SRP19, ARFIP2, NUP155, KIF14, APC, SH3RF2, LETMD1, UHRF1, FASTKD1, AP2S1, CHAC2, MT1E, DDR1, SAMD4B, KLF13, POLD2, RTEL1, CTBP1, SAMSN1, PHACTR4,
STRBP, DSC2, VASH1, FBN3, ABHD6, RAB11FIP1, SGPL1, ZNF772, NAE1, RPL37, SLC6A18, EAF1, NLK, VXN, SYS1, AKAP13, LGALS3BP, BSG, MTSS2, ATP6V0E2, AIRIM, USP36, ZNHIT3, MIR9-1HG, NDE1,
C1orf216, PRKAB2, GBA1, SDF4, MLX, EDRF1, SSR1, RACK1, EPN1, MRPL54, CMTM3, MGAT5, SHC1, FOXM1, ERGIC1, GPATCH8, TAF9, ELOF1, SOX8, CCAR2, TAF5L, EPHB4, DDI2, OR7G1, RNF44,
CASP3, FBXO21, CPOX, ZNF830, ASCC2, ARFGAP1, ZMYND19, MFN2, NUDT22, PRPS1, LLGL1, DVL1, SQLE, PAX9, CBFA2T2, AATF, RPS6KA4, MEN1, AEBP2, ZBED1, TRAM2, TTLL4, CADM1, CAPN1, CD276,
NDUFAF2, AIP, CTNNA1, ZDHHC9, PCDHGA12, LDAH, PHLDB2, TUBGCP5, RAB4A, PSMB7, SALL2, SEPTIN9, SEMA3F, PLXNB3, MYO9B, CLDN12, JRK, RNF123, NES, TLE2, NEURL4, ENSA, SMG9, NCK2, ZNF263,
TSC1, SCRIB, TP53RK, CTDSP1, CMTR1, KIDINS220, SLC12A7, PHGDH, C14orf119, PARP3, PISD, MT-ND6, ZNFX1, CD74, HOXA7, TAOK2, ATG13, MEX3A, ZMAT2, ATP6V1H, MRPL32, ANKRD11, TRAK2, ZNF512, SRSF3,
EIF4E2, PRMT1, CDC42, DCUN1D3, CAMK2D, ASPHD1, CIZ1, ZBTB40, ABITRAM, ATIC, MMP14, CEP192, F11R, CMTR2, OSBPL9, HECTD3, RNF38, TMBIM6, MTCH1, MRPL30, TNFRSF12A, SLC25A22, TGFBRAP1, CLK3, DDX41,
DIO1, PLEKHJ1, TCF20, DDB2, C2CD5, SZT2, GRWD1, ATP5MF, IRAK1, PROSER2, TNK2, MYO18B, HSP90B1, PPP6R3, PKNOX1, DNAJA3, UBE2H, SLC16A1, CDK6, NR4A1, GTF2H5, SIPA1L2, IPO4, ENSG00000260272, HIP1,
ST14, COL4A6, ZBTB5, CWC25, METTL25B, ZNF677, ABCC6, EMG1, PLEKHM1, ISG20L2, CDC42EP4, SNRPD3, INIP, BLCAP, AEN, CPT2, ZNF395, TRAF7, CARS1, TPD52, INCENP, SACK1A, IPMK, PIM3, LUZP1,
ZNF641, PCSK7, DCK, MED4, TRIT1, NPM3, LPL, SOX13, IFNGR2, C6orf120, PHF14, GOLGA5, UTP3, GOLGA1, GRINA, TOMM40, ETS1, BMF, PDP1, GOLGB1, SEPTIN8, CASC3, SNX11, REXO1, ADPRHL1,
PPARA, MEF2D, CHCHD1, RIN1, ABCC1, SF3A1, BAG4, BCAM, SOCS3, PLEKHG3, SNAPC5, CAPN13, CARD10, SLC52A2, ACAA1, PLXNA1, CDK5RAP2, CXCL1, FBXO17, YTHDC1, EZH1, PLPP3, TNC, KLHL28, PIK3R4,
TIMP2, AP5S1, TMEM184C, NFATC1, PTMS, TNFAIP1, TMEM94, KLHL9, EHBP1L1, RPL15, CLSTN3, PDE3A, XPC, JAG2, ZNF587, NFIC, NAA40, TFB1M, RPS14, TFB2M, MBD2, PTPRE, ZNF490, FHOD1, AK2,
GASK1B, SLC3A2, NHSL3, MYO1E, TTF1, UTP15, DDX39B, NDUFS2, ELK1, SEMA7A, CMSS1, PTPN22, TAGLN, ADH5, RTKN, NELFA, ABCF3, IVD, PTPN21, KAT5, KCTD2, RAB5B, CYSTM1, PURA, ATP10A,
BUD23, UBB, PANK4, CCND2, LGMN, ERN1, LPAR6, COG7, ABHD18, CRK, ABRACL, FBXO45, HMBOX1, LIPE, TIMM17A, ELAC2, RPS4Y1, RNF41, TPD52L2, TMEM41A, PCNX3, KLF9, SLC25A38, AVL9, ITGB1,
C1orf198, NADK2, PRRC2A, MTRR, TOR3A, CCDC88C, DDX3X, MROH6, ZNF185, PIH1D1, NDUFC1, SEC61A1, USP28, RSBN1L, TFRC, ALPI, YARS1, LAD1, ANAPC7, IMPDH2, TPCN1, PTRH2, SIAH1, ATP6V0A1, HDAC2,
ZNRF2, BCORL1, CALCOCO2, SLC39A10, SLC66A2, NEURL1B, ASAH1, BCL9, SLC36A1, MAML1, ELF4, ZNF726, SMG7, SHQ1, WDR76, P4HB, NR3C1, TOR1AIP1, TOMM20, ZNF93, SP1, ESS2, BAAT, SHPK, CWC15,
ATP13A5, TIGAR, APAF1, AP3M1, WDR43, N4BP2L2, TFAP2C, GPSM2, PNPO, RAC1, CREBRF, CDC42EP2, P3H1, PALM2AKAP2, HR, B4GALT5, WDR45B, MDP1, PLCL2, DCAKD, FZD2, BCAS4, AKAP8, SLC71A2, SMOX,
KDM7A, HEBP2, IFI16, TNFRSF1A, PPTC7, CCDC93, EPHA2, HYPK, ITPKB, USP54, SNX10, AMMECR1, CYB5R1, ING2, MOSPD2, CDYL, ELOC, ENSG00000204422, TXNL1, ARK2C, TUFM, SEPTIN10, HDAC5, ELFN2, TBL2,
UBTF, SSU72, UTP25, EAF2, ARMC5, ZDHHC2, NVL, MTHFD2L, GRIP1, KLC2, RAPGEF1, SUGT1, CHMP2B, GREM1, UBE2G1, RPS8, KAT2A, PPRC1, AFDN, SRCAP, CYP4F11, CXXC1, BCL2L1

Targets supported by PAR-CLIP, RNA-Seq (181):
SNRNP40, NAA15, FOSL2, NDUFB11, BCAP31, SLC16A3, RBBP7, RIC8A, SCD, G3BP1, S100A10, F2RL1, EPB41L5, CCT6A, HNRNPU, NUDCD1, ZNF544, MAP7D1, YWHAZ, SREBF2, TPM3, COX16, ACAT1, CACYBP, CCNG1,
RANBP1, SUN1, CCT8, DRG1, CKS1B, PSMC3, GPRC5A, RRM1, DNAJB9, LMNB2, GNL2, MRPS26, EIF4A3, JUP, FSTL1, MRPL47, GRN, RDH11, SERINC2, FLNB, CBX1, ASF1B, IGFBP2, AP2B1, ZYX,
KPNA2, MCM7, DKC1, SGMS1, ATAD2, PUF60, MRPL51, NME1, PCNA, SETD1B, ATP6AP2, HNRNPL, ILF3, PTBP1, LRRC59, UBE2A, CRABP2, GOT2, AHNAK, RETREG2, PARD6B, CTSC, SEPTIN11, DLG1, AZIN1,
CELSR1, CFAP20, CAVIN1, SERPINH1, EXOSC9, BIRC2, PPP1CC, PRSS23, DHX9, KRT7, MYOF, POLE3, ID2, POM121C, JPT1, PMP22, PLAU, DYNLL2, CAV1, S100A11, GOLGA4, HDGF, LMNA, PYGL, NDUFA2,
SEM1, ANLN, FHIP2A, PAPSS2, MED13L, AAMP, KRT8, ABHD4, TLE1, SMC4, CYB5R3, TM4SF1, PRDX3, PFN2, SAT1, EIF4EBP2, PHF19, MARCKSL1, ATP5F1B, TYK2, SNRNP70, ADK, SULF2, CKB, MTA2,
POMP, KRT19, SZRD1, UBE3C, UBA1, PGK1, WDR82, FKBP1A, AGRN, ELP2, CLTB, UBE2C, AKIRIN2, MAP2K2, PSMB3, EIF5A, RPS29, DYNLL1, LDLR, CCN1, TK1, RUVBL2, FRMD6, OAT, NACC1,
KLC1, LASP1, PSMA4, BYSL, SRSF4, TMEM64, SFPQ, NUDC, NDUFS3, DCAF7, RBM3, CDCA4, KPNB1, ZNF207, CDK1, RAD21, PPP1CA, ANP32E, UBE2L3, TAGLN2, PMAIP1, SDF2L1, TAP2, RAB6A, RAB11A,
SLC39A8, SNU13, BUB3, IFRD2, MSH6, PPP2R5D

Targets supported by PAR-CLIP, RNA-Seq, qCLASH (6):
CCT4, CCT5, H2AZ2, HSP90AA1, RPL8, TXNIP

Targets supported by PAR-CLIP, qCLASH (28):
CPEB2 SRSF10 PPP1R8 WDR26 TMX3 MYC SOX4 FASN LAMTOR1 HELLS ZFP36 NCS1 CDC25A TRAM1 ANXA5 KRT80 RPS16 AK4 RTL6 ATP5F1E PRPF19 EID2B TFAM QARS1 PITPNM1
RAVER1 APPL1 ERCC3

Targets supported by RNA-Seq (420):
UTP4, TUBB6, IGFBP7, JPT2, PRAF2, AKT1S1, GSN, OLFML3, PA2G4, GMNN, HCFC1R1, APOBEC3C, EIF4H, VOPP1, SH3BGRL, SUCLG1, C1orf226, UBE2N, NEDD8, PSMD11, MRPL37, EEF1D, CDC26, HLA-DRA, BST2,
FOSL1, PLEKHB2, DUSP14, C19orf48P, TMSB4X, PFN1, PIAS3, SEPTIN2, TM7SF2, RTL8A, TUBA1A, RGMB, EBNA1BP2, MYEOV, NDUFS5, NT5DC2, EIF6, PCP4, AMOTL2, NAXE, UBE2S, PSMC2, CSE1L, C8orf33, MAPRE1,
TCEAL9, MRPL16, ZFAND5, MRPL17, JUN, GOLGA3, DDT, SNRPB, ADRB2, PIK3R1, CRIP2, DBI, AKR1C2, BRIX1, MAP6D1, WDR46, GALNT2, UNG, ABCE1, BANF1, HARS1, H3-3A, LAYN, H2BC21, H2AJ,
LGALS1, DDX49, CAPZA1, TINF2, PPDPF, FN3KRP, TUFT1, NR2F2, HIGD1A, HSPE1, SFN, MRPL14, OPN3, NDUFB6, SLC25A5, MRPS6, C19orf53, DDAH2, SCUBE2, MOB1A, NOP58, SHH, IFITM1, LYAR, TOM1L2,
C12orf75, DEPTOR, TSTD1, URM1, RBL2, PACS1, PHF5A, RBM4, PTX3, ATP5PO, TMEM156, RNASEH2A, SLC44A2, IFITM3, MRPS15, ACTN1, SELENOH, SLIRP, PSMA2, PTGES3, MSH2, DGUOK, CDC6, UBASH3B, RARS1,
FAM120AOS, G0S2, MAX, CUTA, STRAP, SLC29A1, TGM2, EMD, METTL9, ILK, TXN, MICB, PIN1, CCN2, UBL5, SGTA, HTATSF1, SRGN, TP53INP2, AKR1C3, PSENEN, ROMO1, ATP6AP1, IFT25, UNC13D,
DHFR, BBLN, PSMC1, PRELID1, FLII, PSMD14, ARMCX2, ARSD, CAVIN3, SNRPA, BID, TSEN15, UCHL3, ANXA3, PSMB5, DBN1, HACD3, CETN2, LRPAP1, GNG12, RHBDF1, ISG15, VKORC1, RPL6, MRPL28,
DYNC2I2, GEMIN4, UBR7, ERH, PAF1, PSMA7, FAM50A, GART, KIFC2, ELF1, TMEM54, PSMG1, NCEH1, FAM177A1, RBM42, PBDC1, S100A4, CAT, NPY1R, CMBL, NME4, TFDP1, MRPL27, TAF7, COA4,
ATP6V0C, CIPC, SOX9, VBP1, MRPL13, TAX1BP3, HMGB1, NHERF1, LDOC1, PRDX4, SCCPDH, CLIC3, IER5, ARHGEF18, HBEGF, GNAI2, H2AZ1, SBDS, GSTP1, MPV17, CD99, BAG3, CLU, ABCD3, ARHGDIB,
TMEM109, TUBA1C, ELOVL1, VPS4A, CDC25B, SARNP, CFL1, MELK, FEN1, MYADM, CS, STMN1, SNHG32, NUDT15, PRDX2, PRDX1, ATP5F1C, CCDC86, ARPC5, CAV2, MAPKAP1, COTL1, NDUFA1, NIBAN2, ITGB1BP1,
NDUFB8, TRIAP1, VCL, TNFAIP2, TFE3, SUMO3, PSMD1, ACLY, CHMP1A, CDK2AP1, PRDX6, EHD1, CKS2, MGP, PCMT1, PPIA, ACTL6A, PARP1, CETN3, SRSF9, PSMD8, H2AX, NOP16, CDCA5, HSBP1,
OTUD6B, PDLIM7, ATP5MC1, PPIC, NDUFA6, CCDC9B, RTL8C, FADS2, POLR2L, SUMO2, TYMS, KRT18, ECHS1, CSK, KMT5B, TRAPPC5, ERAL1, COX7B, SLC39A7, HPRT1, AGR2, ARL6IP4, DNAJB6, RPL38, SYDE1,
GPN3, USB1, PRPF3, LBHD1, CLPP, CBR1, RPL39, ALYREF, EPS8L2, TXLNA, POP7, TCEAL4, RALY, EFNA1, TRAPPC4, C1QBP, CDK9, KLF6, CHML, EIF5AL1, NUDCD2, HMGN1, ZWINT, POLR2H, PRKACA,
NUTF2, MRPL12, UQCRFS1, MCAM, SUPT16H, SH3GLB2, NENF, IGSF3, ALDOA, RUVBL1, BTG1, BEX3, MBOAT7, ZNF552, SLC2A4RG, UTP11, ACAT2, USP11, THOC3, ZMPSTE24, EVL, PTPA, TXNL4A, YBX1, MSN,
DYNLT1, PTTG1, SLC25A24, MGST3, CAP1, GAS6, IFITM2, SERF2, SRP9, LSM10, GALNT11, ANKRD1, MYL12A, RANGAP1, MRPL3, TRIM16L, TMEM14B, MAGEF1, KIFBP, SNRPG, RPL32, TBCB, USP14, COA1, ID3,
PREB, GPX8, PEDS1, COX8A, ADAMTS1, TPM4, RND3, MRPS34, CDKN3, U2AF2, TMEM165, RHOC, SH3BGRL3, PCLAF, TSPAN31, DKK1, CAPNS1, H2AC6, MAN1A1, DR1, VAV3, LAMTOR4, CENPX, FREM2, ATOX1,
SLC35A4, SCP2, NGRN, PSMD10, RAF1, UXT, IKBIP, TGFB2, RPL36A-HNRNPH2, CCT2, SUMF2, SEC13, POLR1E, TMA7, SFXN1, GNG11, TUBB3, TOMM5, PSME4, TUBG1

Targets supported by RNA-Seq, qCLASH (6):
GRPEL1, ITPK1, XRCC6, PLK2, TRPC4AP, RPS24

Targets supported by Western Blot (2):
- MAP3K14 (mitogen-activated protein kinase kinase kinase 14)
- ZNF71 (zinc finger protein 71)

Targets supported by qCLASH (58):
LSM4, LSM8, RYR3, PSMD5, DAB2IP, WDR77, KCMF1, FSCN1, NFKB2, MT-ATP6, H2BC8, ADAMTS5, GLRX2, PIP5K1C, MLLT1, FRMD5, RNPEP, CMTM4, MT-ND2, GGT6, CD46, GAPDH, HGS, SMN2, FUS,
RPS6, DDX21, SMN1, TDG, H3-5, TMEM87A, ENSG00000198211, SMIM10L3, APMAP, TSPYL1, NUP88, TUBGCP3, RGPD5, AKR1B1, METRNL, CC2D1B, RPL36A, TADA2B, MTCH2, TMEM167A, KCNK1, SELENOS, KIAA1549, TRIM39-RPP21, ERCC8,
WIPI1, EREG, VAV2, RNF217, MT-ND1, HDAC3, POLR3C, SLC25A1
